Organism: Arabidopsis thaliana
Source: Gene Ontology annotations
Aspect: biological process
Evidence codes: IDA direct assay; IEA electronic annotation; IGI genetic interaction

Genes annotated directly (2):
- AXS1: involved in, IDA PMID:12969423; IGI with AXS2 PMID:32662159; IEA
- AXS2: involved in, IGI with AXS1 PMID:32662159; IEA

GO term: UDP-D-apiose biosynthetic process
The chemical reactions and pathways resulting in the formation of UDP-D-apiose, uridinediphosphoapicose, a substance composed of apiose in glycosidic linkage with uridine diphosphate.
Identifier: GO:0033352
Synonyms: UDP-D-apiose anabolism; UDP-D-apiose biosynthesis; UDP-D-apiose formation; UDP-D-apiose synthesis
Parent terms: is a nucleotide-sugar biosynthetic process
